Gene set: 11884566-Table4
Species: Homo sapiens
Database: Harmonizome dataset GeneSigDB Published Gene Signatures
Study: PMID:11884566
Link: http://genesigdb.org/genesigdb/signaturedetail.jsp?signatureId=11884566-Table4
Set type: PubMedID
Association: gene-PubMedID associations by PubMedID of publication reporting gene signature
Measurement: association by data aggregation

Genes (49):
- A2M (alpha-2-macroglobulin)
- ACKR3 (atypical chemokine receptor 3)
- ANGPT2 (angiopoietin 2)
- ANKRD1 (ankyrin repeat domain 1)
- ATP2B3 (ATPase plasma membrane Ca2+ transporting 3)
- BMP4 (bone morphogenetic protein 4)
- BMP6 (bone morphogenetic protein 6)
- BRAP (BRCA1 associated protein)
- CCN1 (cellular communication network factor 1)
- CCN2 (cellular communication network factor 2)
- CD200 (CD200 molecule)
- CXCL12 (C-X-C motif chemokine ligand 12)
- EDN1 (endothelin 1)
- ETS2 (ETS proto-oncogene 2, transcription factor)
- FILIP1L (filamin A interacting protein 1 like)
- FN1 (fibronectin 1)
- GJA4 (gap junction protein alpha 4)
- GZMK (granzyme K)
- HIF1A (hypoxia inducible factor 1 subunit alpha)
- IFI6 (interferon alpha inducible protein 6)
- IFIT1 (interferon induced protein with tetratricopeptide repeats 1)
- IFITM1 (interferon induced transmembrane protein 1)
- IFITM3 (interferon induced transmembrane protein 3)
- IGFBP5 (insulin like growth factor binding protein 5)
- IL13 (interleukin 13)
- ITGA4 (integrin subunit alpha 4)
- KRT7 (keratin 7)
- MAL (mal, T cell differentiation protein (MAL blood group))
- MMP2 (matrix metallopeptidase 2)
- MX1 (MX dynamin like GTPase 1)
- MX2 (MX dynamin like GTPase 2)
- PCSK6 (proprotein convertase subtilisin/kexin type 6)
- PLAT (plasminogen activator, tissue type)
- PLAU (plasminogen activator, urokinase)
- PNP (purine nucleoside phosphorylase)
- RGS4 (regulator of G protein signaling 4)
- SDC2 (syndecan 2)
- SERPINE1 (serpin family E member 1)
- SLCO1A2 (solute carrier organic anion transporter family member 1A2)
- SOCS2 (suppressor of cytokine signaling 2)
- SOCS3 (suppressor of cytokine signaling 3)
- TAGLN (transgelin)
- TCIM (transcriptional and immune response regulator)
- TGFA (transforming growth factor alpha)
- TGFB3 (transforming growth factor beta 3)
- THBD (thrombomodulin)
- THBS1 (thrombospondin 1)
- TUBGCP2 (tubulin gamma complex component 2)
- ZBED11 (zinc finger BED-type containing 11)
